Organism: Rattus norvegicus
Source: Alliance of Genome Resources disease annotations
Evidence codes: IEA electronic annotation

Associated genes (1):
- Blk (BLK proto-oncogene, Src family tyrosine kinase): implicated via orthology, IEA based on BLK (Hsa)

Disease: maturity-onset diabetes of the young type 11
A maturity-onset diabetes of the young that has material basis in heterozygous mutation in the BLK gene on chromosome 8p23-p22.
Identifier: DOID:0111109
Synonyms: BLK-related condition; MODY11
Parent terms: is a maturity-onset diabetes of the young
